Organism: Mus musculus
Source: miEAA, miRWalk Organs mature

microRNAs (1):
- mmu-miR-92a-3p

microRNA set: Myeloid Cells
